Organism: Mus musculus
Source: Alliance of Genome Resources disease annotations
Evidence codes: IEA electronic annotation

Associated genes (3):
- Cdh16 (cadherin 16): marker via orthology, IEA based on CDH16 (Hsa)
- Mapk1 (mitogen-activated protein kinase 1): marker via orthology, IEA based on MAPK1 (Hsa)
- mt-Atp6 (ATP synthase 6, mitochondrial): implicated via orthology, IEA based on ATP6 (Sce)

Further genes annotated to more specific terms (50):
- Srgap1 (SLIT-ROBO Rho GTPase activating protein 1)
- Atm (ataxia telangiectasia mutated)
- Emcn (endomucin)
- Rxrg (retinoid X receptor gamma)
- Tpm3 (tropomyosin 3, gamma)
- Camk2n1 (calcium/calmodulin-dependent protein kinase II inhibitor 1)
- Flt1 (FMS-like tyrosine kinase 1)
- Mir222 (microRNA 222)
- Rrs1 (ribosome biogenesis regulator 1)
- Nras (Nras proto-oncogene, GTPase)
- Prlr (prolactin receptor)
- Psmb9 (proteasome (prosome, macropain) subunit, beta type 9 (large multifunctional peptidase 2))
- Xrcc1 (X-ray repair complementing 1)
- Timm44 (translocase of inner mitochondrial membrane 44)
- Prkar1a (protein kinase, cAMP dependent regulatory, type I, alpha)
- Ptprb (protein tyrosine phosphatase receptor type B)
- Foxe1 (forkhead box E1)
- Ndufa13 (NADH:ubiquinone oxidoreductase subunit A13)
- Plau (plasminogen activator, urokinase)
- Lef1 (lymphoid enhancer binding factor 1)
- Kdr (kinase insert domain protein receptor)
- Robo4 (roundabout guidance receptor 4)
- Cd93 (CD93 antigen)
- Hras (Hras proto-oncogene, GTPase)
- Minpp1 (multiple inositol polyphosphate histidine phosphatase 1)
- Runx3 (runt related transcription factor 3)
- Cd34 (CD34 antigen)
- Nkx2-1 (NK2 homeobox 1)
- Thrb
- Myc (Myc proto-oncogene, bHLH transcription factor)
- Pten (phosphatase and tensin homolog)
- Cbx7 (chromobox 7)
- Brd4 (bromodomain containing 4)
- Braf (B-Raf proto-oncogene, serine/threonine kinase)
- Atp6v0c (ATPase, H+ transporting, lysosomal V0 subunit C)
- Ccnd1 (cyclin D1)
- Ret (ret proto-oncogene)
- Mir221 (microRNA 221)
- Trp53 (transformation related protein 53)
- Habp2 (hyaluronic acid binding protein 2)
- Kmt2d (lysine (K)-specific methyltransferase 2D)
- Flt4 (FMS-like tyrosine kinase 4)
- Cat (catalase)
- Cdh5 (cadherin 5)
- Mycbp2 (MYC binding protein 2, E3 ubiquitin protein ligase)
- Cdh1 (cadherin 1)
- Ctnnb1 (catenin beta 1)
- Rap1gap (Rap1 GTPase-activating protein)
- Mir181b-1 (microRNA 181b-1)
- Wdr3 (WD repeat domain 3)

Disease: thyroid cancer
An endocrine gland cancer located in the thyroid gland located in the neck below the thyroid cartilage.
Identifier: DOID:1781
Synonyms: cancer of the thyroid; cancer of thyroid; malignant neoplasm of thyroid gland; malignant tumour of thyroid gland; thyroid cancers; thyroid gland cancer
Parent terms: is a endocrine gland cancer; is a Thyroid Neoplasms
Child terms with annotated genes: thyroid gland carcinoma (50)
